Organism: Homo sapiens
Source: Harmonizome dataset GeneRIF Biological Term Annotations
Set type: biological term
Association: gene-biological term associations from literature-supported statements describing functions of genes
Measurement: association by literature curation

Genes (20):
AIFM3, NMNAT2, ENOX2, JAK2, SCN5A, XIAP, MT-ND1, ALDH1A1, IDO1, NOX1, CTBP1, NADK, PHGDH, MT-ND2, TP53, BRCA1, NMNAT1, IL6, GPD1L, NMNAT3

Set: nadh
A coenzyme found in all living cells; consists of two nucleotides joined through their 5'-phosphate groups, with one nucleotide containing an adenine base and the other containing nicotinamide. (Chemical Entities of Biological Interest Ontology, CHEBI_16908)
